# glucan endo-1,6-beta-glucosidase activity

Organism: Saccharomyces cerevisiae S288C
Source: Gene Ontology annotations
Aspect: molecular function
Evidence codes: IBA biological aspect of ancestor; IDA direct assay

Catalysis of the random hydrolysis of (1->6) linkages in (1->6)-beta-D-glucans.

Genes annotated directly (2):
- MRX18 (17-beta-hydroxysteroid dehydrogenase-like protein): enables, IBA
- EXG1 (glucan 1,3-beta-glucosidase): enables, IDA PMID:11471729

Identifier: GO:0046557
Synonyms: endo-(1,6)-beta-D-glucanase activity
Parent terms: is a beta-glucosidase activity
